# actin filament severing

Organism: Aspergillus nidulans FGSC A4
Source: Gene Ontology annotations
Aspect: biological process
Evidence codes: IBA biological aspect of ancestor; IEA electronic annotation

The process in which an actin filament is broken down into smaller filaments.

Genes annotated directly (5):
- ANIA_00837 (putative gelsolin repeat protein): involved in, IBA
- ANIA_01306 (gelsolin family protein): involved in, IBA
- ANIA_02317 (cofilin): involved in, IBA
- ANIA_10942 (WD40 repeat domain-containing protein): involved in, IEA
- capA (adenylate cyclase-binding protein): involved in, IEA

Further genes annotated to more specific terms (1):
- ANIA_00184 (GMF family protein)

Identifier: GO:0051014
Synonyms: F-actin severing
Parent terms: is a actin filament-based process
Child terms with annotated genes: actin filament debranching (1)
